# ELF2 (E74 like ETS transcription factor 2)

Organism: Homo sapiens
Source: ChEA3 tissue library, colon
Content: genes co-expressed with the factor in samples of this tissue

Co-expressed genes (300):
SGK3, ALG9, SSBP2, HACE1, ASCC1, SLC25A53, SDCCAG8, DNAJC24, SLC35E2A, ACTR3C, SUGT1, C12orf43, STOML1, DFFB, RP11-849H4.2, ABHD13, CIDECP1, ZNHIT6, RP11-286N22.8, ARID4B, CDKAL1, PTGES3L, RBKS, PPIL6, GCFC2,
TAMM41, SPRYD4, ZNF786, PCBD2, EFCAB11, TUBGCP5, PEDS1, GFOD1, STPG1, RNF146, HYKK, CYP39A1, TSLIG1, POMK, FSAF1, SLC38A6, DET1, ZSWIM1, LLPH, DR1, ATG10, SOX30, SFXN5, ZNF771, DTNBP1,
ZNF767P, BTD, TBC1D31, LINS1, ABCC11, CISD1, MBD5, EXOSC3, GANC, PMS2P7, ZNF226, ARMCX4, METTL25, GTF2H5, ZFP64, AK9, PHC3, ZDHHC13, RIT1, POU2F1, CCDC7, LIPT1, MMACHC, SPIN2B, RAD51B,
NGLY1, PSTK, CCDC159, MTHFD2L, MSL2, EMC4, ZNF507, OXNAD1, TENT2, NUP42, COMMD3-BMI1, FDX1, RPL23AP82, CTC-487M23.8, MFSD8, ATXN1, ZNF346, PIK3R4, INTS4, DDX20, HSD17B1, MANSC1, NDUFA12, MITD1, ZNF691,
ZNF687, SPOP, IFIH1, TAPBP, EHMT1, RP11-561C5.4, STAM2, HSD17B7P2, RSBN1L, WDFY2, TBCK, NSRP1, ZNG1F, PHF11, OTUB1, LACTB, TMLHE, STAMBPL1, DUSP28, ECD, RP11-599B13.6, TPST2, GTF2E1, CYB5R4, ANKMY1,
TRIM38, PMS2P4, PEX14, COPS5, TRMT2B, CAAP1, AC104532.2, RAD51C, GALT, HERC2P4, NDUFAF6, P2RY6, TOP3A, PCTP, ATG5, TECR, CASP8, IGF1, TTC17, TATDN1, HMGN3, MPV17, MRPL48, RP4-613B23.5, ARL11,
BBS1, POLD4, NPHP3-ACAD11, HECTD2, REV3L, TTLL5, TM9SF1, ZNF606, SDHAF4, BLOC1S2, RP11-77K12.1, ZNF577, LAMTOR1, METTL14, TMEM134, PRR34, RNPC3, ST7L, FHIT, AUP1, WDR48, CCNT2, SCFD1, TREX1, ABHD8,
GOSR1, PEX16, BOLA2, PIN1, GPATCH2L, ZNRF2, COX7B, UBE2E2, ZNF682, NAA16, ST3GAL6, RETREG3, IMMP1L, SLC29A3, SAR1B, PIGBOS1, LXN, ANKRD44, RP11-196G11.1, TCN2, SUPT3H, TMEM143, TTC33, ALG11, PDSS2,
GGT5, STX7, AL358852.1, GJB7, UFM1, ZNF649, SMIM12, MRFAP1L1, METTL15, PIBF1, TMEM11, CARINH, UTS2B, ZXDA, DNAJC17, RAB19, DCAF6, RPS27L, FAXDC2, HAUS3, ELOC, AP5S1, NDUFV3, RNLS, SPIDR,
DCUN1D1, ZNF396, TNFSF10, DNM3, SENP8, RP11-80H5.5, ZBTB3, TMBIM1, ZNG1C, CIAPIN1, RP11-244H3.4, CRYZL1, PIGF, NDUFC2-KCTD14, RBM45, ZNF576, DOP1A, ALKBH3, SOCS4, ZP3, PRRT3, MPLKIP, LONRF3, FAM120AOS, DMAC1,
BLOC1S4, BOLA3, CDK2AP2, NAALADL2, TCP11L1, HAUS2, LRRC24, METTL2A, TRIP4, CRBN, RP11-371E8.4, NUDT16L2P, RP11-474G23.1, ZFR, PIAS1, ZNF181, AC011513.3, OSGEPL1, CREBRF, IQSEC2, ANAPC10, TCHP, ETFRF1, TMED5, IAH1,
NAA38, CDH8, TRNT1, RNASEH2B, MRPS6, MTERF1, PKN2, ATP7A, POLI, TMSB4XP4, PSMD10, ISCA1, PIGP, MRPL44, ADGRF3, COMMD5, SPRTN, TMEM69, C1orf210, MINDY4, TIGAR, MARCHF3, DPY19L2P3, CAMTA1, P2RY10
